Gene set: hsa-miR-4742-5p
Species: Homo sapiens
Database: Harmonizome dataset TargetScan Predicted Nonconserved microRNA Targets
Link: http://www.targetscan.org/cgi-bin/targetscan/vert_70/targetscan.cgi?mirg=hsa-miR-4742-5p
Set type: microRNA
Association: target gene-microRNA associations predicted using nonconserved miRNA seed sequences
Measurement: association by computational motif search

Genes (426):
PROSER1, TSHB, TPO, RIMKLA, CRPPA, C8orf34, ZWILCH, USP13, CHL1, TP53, AP3S1, USH2A, SHLD2, AK9, MCTP2, PYHIN1, DENND1B, SLAIN1, FAM218A, NDEL1, OIP5, GPM6B, ENO4, MORC3, DDX3X,
NBPF11, UBE2D4, RNF135, TXNDC16, EMCN, CCT4, UNC93A, DPH6, TMSB15B, MAP3K15, TM9SF3, LAMP2, LINC01587, ZBED11, CD244, OPA1, LIMK2, NEXN, UTY, IER3IP1, POMK, FBXO8, ITPRID1, GLIPR1L1, BLNK,
TTPA, HFE, GRAMD2B, ZNF474, RNFT2, BTBD3, TBC1D10C, DDX31, INSR, ZNF365, AGRN, NTSR2, CCSER2, EXO5, ANKRD18A, PANX1, AZI2, PCMTD1, KRT72, SLC8B1, MS4A6A, CYB561D1, UBTD2, SLC34A1, VCL,
KDM3B, MS4A2, ZNF490, GLIPR2, DOCK8, SEC14L5, ZNF195, SEC61G, PCTP, NID1, SIMC1, ME1, TRPM5, NCAPH2, FUT6, SLC10A1, FAM162B, TMEM169, TRMT1L, KRT17, LSM11, PCDHB13, OGFOD1, NIPSNAP3B, EIF3J,
NQO1, CAVIN4, ANKRD26, ANKRD33B, GFOD1, MAT2B, SULF1, SLC18A1, ATP6V1H, IMPA1, USP3, CRIM1, LRRC15, POGZ, IFT22, SEMA6D, WFS1, PPP1R18, NEXMIF, ESRP1, HOXA10, CFAP300, ALS2, ACP1, CDC42,
EGF, PLAA, IFNK, CFLAR, CCDC191, IL3, GJA4, AXDND1, RAB11FIP1, ATG10, VBP1, CFAP92, HPR, CLEC12B, RASL10A, DIS3L, ACOT12, ANAPC13, HMGN3, SLC66A1LP, MB21D2, ATP10A, ZNF561, CFAP418, ZNF483,
WDR17, DNAJC5B, ENKUR, TMPO, AQP4, MCMDC2, HP, MGAT4A, ZNF835, FJX1, LDB3, PAPOLG, HS3ST4, GTF2B, ESCO2, OSM, AP1AR, AHCTF1, SPECC1L, CDC42EP4, ARL4D, TMEM74, GPR37L1, RPEL1, THEMIS,
HNMT, CYB5R5, CTSC, PLK4, PDPR, SPACA1, TRIM36, SLC17A9, TBC1D28, BPHL, TMEM132E-DT, TCF25, IFT81, PHACTR2, SYT1, CD300LB, PAX5, COX19, GPLD1, FAM133B, GNG3, ST7, TCAIM, DCP2, ZPLD1,
SERINC5, TDRD6, CCL5, KRT86, ANKRD36B, CIP2A, EDN1, DCN, MND1, KCNQ5, PARP11, PLXNB3, TTC39B, RAP1B, SIX1, MPV17L, TCEAL1, HRH2, RCOR1, ANKRD46, CAV3, CD6, PIK3CG, TLL1, FBXO22,
TRPV3, PRC1, CNTRL, TMEM215, NELL1, GLRX, MBP, SYAP1, POU3F2, XRN1, SUN3, NDUFAF3, SLC25A3, HEMK2, NGFR, PCDHB10, TXNDC17, CLXN, NKTR, HMGXB3, HRH4, XRCC5, VGLL4, CPB1, CNPY4,
TMEM126B, WASHC4, INHBC, ADI1, C2CD5, ID2, DRC9, PRR23C, KNOP1, FKBP3, MAN1C1, ZRANB2, PTPDC1, FCGR2B, FCGR2C, EXD1, ZNF576, THOC2, SLC25A40, AMIGO2, EDDM3B, TXNL4B, SHISA5, TRPM7, DHX34,
RPS6KL1, RAD50, TRIM40, ADRA1A, LOXL4, GRSF1, FN1, GALNT4, CTSO, LINC02915, SH3BGRL2, ARL4A, POC1B-GALNT4, MKRN3, LRRC49, PHF3, HKDC1, PCID2, ARL6IP5, MOB1A, DBNDD1, NMT2, TXK, PIGA, METTL15,
PEX3, MBD2, OPHN1, ODAPH, CD46, NUBPL, NLRC3, HTATSF1, FZD1, UFM1, ZNF100, C2orf68, FBXO17, TOP3A, DNAJB7, IDO2, USP12, SYNGR2, IFT54, PANK2, INTS13, MMS22L, CCDC34, ELP5, TIMELESS,
ARHGAP36, SLC23A3, HNRNPAB, PLCG1, FAM174C, F8A1, MCM10, FYRD1, ZNF551, PTH2R, LINC02906, SMC5, FXR1, ABCB10, FOXL2NB, PGK2, EXO1, TEAD3, BANK1, ITGB1, CAMSAP1, ITCH, SMC6, RSL24D1, ZNF24,
PPTC7, AFG2B, CXorf38, SC5D, YY2, SLC38A9, TMEM167A, LHFPL2, GAS8-AS1, OPALIN, DZIP1, CSDE1, MCAT, EFHC1, STX2, COL21A1, ZIM3, GORAB, ZC3H12C, SPATA6, ENDOV, SRSF10, LGMN, ZNF544, FRMD4A,
GCK, FANCD2, DUSP28, PANK3, CDIN1, SNX16, DTX4, PLA2G12B, PSG1, KRTAP1-5, C18ORF21, UQCC1, TMPRSS11A, LILRA6, REEP1, PSG4, GRHL1, TPR, GALNT10, PSG7, C3orf52, ZDHHC19, CD44, SLC51A, CNKSR2,
TUSC1, FLNB, PPM1B, BMPR1A, LRRC58, DIS3L2, INPP4A, BPIFB1, PTAR1, PPP2CB, RBM24, EHD3, CGGBP1, MVB12B, EPHA3, HEBP1, SEMA3C, LCE1D, CSGALNACT1, ADCY6, ARHGAP23, SEC61A2, LINC02902, ENSA, LAD1,
FAM133A
